CGP 20712A methanesulfonate
Homo sapiens, DSigDB

Evidence: ChEMBL activity

Targets (1):
- EHMT2 (euchromatic histone lysine methyltransferase 2): Potency 25118.9 nM
